Organism: Homo sapiens
Source: Harmonizome dataset GeneRIF Biological Term Annotations
Set type: biological term
Association: gene-biological term associations from literature-supported statements describing functions of genes
Measurement: association by literature curation

Genes (76):
ADIPOQ, ADIPOR1, AEBP1, ANGPT1, ANXA5, ATXN2, ATXN7, AZF1, BAX, BICD2, BNIP2, CD80, CDC42, CENPA, CLDN1, CXCL10, CXCR4, CYBB, DDX11, DRD2, EGFLAM, ENPP2, ESR1, FAM53B, FAS,
FASLG, FGG, FOXO1, GNB1, HAVCR2, HSF1, HVCN1, ICAM1, IGF1, IL6, JAK2, KATNIP, KCNQ1, LEP, LGALS9, LPIN1, LTBR, MAPT, MCL1, MCOLN3, MTOR, NAMPT, NEFL, NFKB1, NTRK1,
OCLN, PARP1, PDK4, PKP2, POU5F1, PRKCD, PRNP, PSMC1, RETN, REV3L, SFTPB, SGO1, SLC12A7, SLC2A1, SUMO2, THBD, TIMP1, TMEM107, TP53, TRPM6, TRPM7, TRPV1, VEGFA, VSIG4, WDR17,
WRAP53

Set: massive
